Organism: Candida tropicalis MYA-3404
Source: Gene Ontology annotations
Aspect: biological process
Evidence codes: IEA electronic annotation

Genes annotated directly (2):
- CTRG_00789 (glutamate--tRNA ligase): acts upstream of or within, IEA
- GUS1 (glutamate--tRNA ligase): acts upstream of or within, IEA

GO term: glutamyl-tRNA aminoacylation
The process of coupling glutamate to glutamyl-tRNA, catalyzed by glutamyl-tRNA synthetase. The glutamyl-tRNA synthetase is a class-I synthetase. The activated amino acid is transferred to the 2'-OH group of a glutamic acid-accetping tRNA. The 2'-O-aminoacyl-tRNA will ultimately migrate to the 3' position via transesterification.
Identifier: GO:0006424
Parent terms: is a tRNA aminoacylation for protein translation
